# cAMP biosynthetic process (GO:0006171)

Organism: Homo sapiens
Source: miEAA, GO Annotations indirect mature

microRNAs (136):
hsa-let-7b-5p, hsa-let-7d-5p, hsa-miR-10a-5p, hsa-miR-122-5p, hsa-miR-1225-3p, hsa-miR-124-3p, hsa-miR-1246, hsa-miR-1249-5p, hsa-miR-1273h-5p, hsa-miR-1277-5p, hsa-miR-1296-5p, hsa-miR-1301-3p, hsa-miR-1343-5p, hsa-miR-143-5p, hsa-miR-146a-3p, hsa-miR-181a-5p, hsa-miR-181b-5p, hsa-miR-181c-5p, hsa-miR-181d-5p, hsa-miR-182-5p, hsa-miR-185-3p, hsa-miR-1909-3p, hsa-miR-190a-3p, hsa-miR-193b-3p, hsa-miR-204-5p,
hsa-miR-211-5p, hsa-miR-212-3p, hsa-miR-212-5p, hsa-miR-214-5p, hsa-miR-215-3p, hsa-miR-29b-2-5p, hsa-miR-302f, hsa-miR-3135b, hsa-miR-3157-3p, hsa-miR-3177-3p, hsa-miR-3183, hsa-miR-3189-3p, hsa-miR-3190-3p, hsa-miR-3201, hsa-miR-320a-3p, hsa-miR-331-3p, hsa-miR-335-5p, hsa-miR-338-3p, hsa-miR-33b-5p, hsa-miR-3616-3p, hsa-miR-3652, hsa-miR-3671, hsa-miR-3911, hsa-miR-3922-5p, hsa-miR-3943,
hsa-miR-3944-5p, hsa-miR-410-3p, hsa-miR-423-3p, hsa-miR-4262, hsa-miR-4287, hsa-miR-4310, hsa-miR-4318, hsa-miR-4423-5p, hsa-miR-4430, hsa-miR-4436b-5p, hsa-miR-4448, hsa-miR-4508, hsa-miR-4539, hsa-miR-4643, hsa-miR-4656, hsa-miR-4659a-5p, hsa-miR-4659b-5p, hsa-miR-4660, hsa-miR-4680-5p, hsa-miR-4685-3p, hsa-miR-4714-5p, hsa-miR-4716-3p, hsa-miR-4717-5p, hsa-miR-4723-3p, hsa-miR-4723-5p,
hsa-miR-4753-5p, hsa-miR-4776-3p, hsa-miR-4789-5p, hsa-miR-4791, hsa-miR-483-3p, hsa-miR-5004-5p, hsa-miR-500b-3p, hsa-miR-5011-5p, hsa-miR-504-3p, hsa-miR-5047, hsa-miR-5089-3p, hsa-miR-5590-5p, hsa-miR-5698, hsa-miR-593-5p, hsa-miR-607, hsa-miR-6132, hsa-miR-634, hsa-miR-6499-3p, hsa-miR-6501-5p, hsa-miR-6514-3p, hsa-miR-6515-5p, hsa-miR-6516-5p, hsa-miR-6722-3p, hsa-miR-6736-3p, hsa-miR-6769b-3p,
hsa-miR-6773-3p, hsa-miR-6794-5p, hsa-miR-6797-5p, hsa-miR-6798-5p, hsa-miR-6811-3p, hsa-miR-6825-5p, hsa-miR-6827-5p, hsa-miR-6832-3p, hsa-miR-6833-5p, hsa-miR-6836-5p, hsa-miR-6870-5p, hsa-miR-6879-3p, hsa-miR-6885-3p, hsa-miR-6886-3p, hsa-miR-6890-3p, hsa-miR-7-5p, hsa-miR-7106-5p, hsa-miR-7111-3p, hsa-miR-7111-5p, hsa-miR-7114-5p, hsa-miR-7154-3p, hsa-miR-7156-3p, hsa-miR-7157-5p, hsa-miR-718, hsa-miR-744-3p,
hsa-miR-744-5p, hsa-miR-7847-3p, hsa-miR-8076, hsa-miR-874-3p, hsa-miR-877-3p, hsa-miR-877-5p, hsa-miR-938, hsa-miR-939-5p, hsa-miR-96-5p, hsa-miR-98-5p, hsa-miR-99a-5p
